Organism: Homo sapiens
Source: miEAA, miRPathDB GO Cellular component mature

microRNAs (5):
hsa-miR-30a-5p, hsa-miR-323a-3p, hsa-miR-548e-5p, hsa-miR-1914-5p, hsa-miR-215-5p

microRNA set: PTW/PP1 phosphatase complex
